Hypertriglyceridemia
Rattus norvegicus, Rat Genome Database disease ontology annotations

A condition of elevated levels of TRIGLYCERIDES in the blood.

Identifier: DOID:9006599
Synonyms: Hypertriglyceridemias
Parent terms: is a familial hyperlipidemia
Child terms with annotated genes: hyperlipoproteinemia type V (1); hyperlipoproteinemia type IV (1); HYPERTRIGLYCERIDEMIA 1 (2); Hypertriglyceridemia, Transient Infantile (1); HYPERTRIGLYCERIDEMIA 2 (1)
Evidence codes: HDA high-throughput direct assay; IDA direct assay; IEP expression pattern; IMP mutant phenotype; ISO sequence orthology

Genes annotated directly (104):
- Acaca (acetyl-CoA carboxylase alpha): treatment, IEP PMID:26394137
- Acacb (acetyl-CoA carboxylase beta): treatment, IEP PMID:26394137
- Acot1 (acyl-CoA thioesterase 1): treatment, IDA PMID:23994635
- Acp1 (acid phosphatase 1): ISO PMID:12409270
- Ada (adenosine deaminase): treatment, IEP PMID:30280312
- Adipoq (adiponectin, C1Q and collagen domain containing): ISO PMID:21595566
- Adrb2 (adrenoceptor beta 2): ISO from GAD PMID:15118671
- Ahr (aryl hydrocarbon receptor): treatment, IEP PMID:23644946
- Ahsg (alpha-2-HS-glycoprotein): ISO PMID:19228823
- Akt1 (AKT serine/threonine kinase 1): ISO from CTD PMID:32045588
- Alms1 (ALMS1, centrosome and basal body associated protein): ISO from ClinVar PMID:17594715
- Angptl3 (angiopoietin-like 3): ISO PMID:12672813
- Angptl4 (angiopoietin-like 4): ISO from CTD PMID:28842503
- Apoa1 (apolipoprotein A1): treatment, IEP PMID:23644946
- Apoa2 (apolipoprotein A2): ISO PMID:9489233
- Apoa4 (apolipoprotein A4): ISO PMID:2167514
- Apoa5 (apolipoprotein A5): IEP PMID:16238453; ISO PMID:12818421; ISO from ClinVar PMID:18324930; 2 more
- Apob (apolipoprotein B): IEP PMID:8121310; ISO from CTD PMID:20657596; ISO from ClinVar PMID:25741868
- Apoc1 (apolipoprotein C1): ISO PMID:3757210
- Apoc2 (apolipoprotein C2): ISO PMID:3944267 | susceptibility, ISO PMID:7590197
- Apoc3 (apolipoprotein C3): ISO PMID:7705829 | susceptibility, ISO PMID:15715433
- Apoe (apolipoprotein E): IMP PMID:28808185; ISO from GAD PMID:15118671 | susceptibility, ISO PMID:15713714
- Bche (butyrylcholinesterase): ISO from CTD PMID:23000450; ISO PMID:8149699
- Cela2a (chymotrypsin like elastase 2A): ISO from ClinVar PMID:25741868
- Cep290 (centrosomal protein 290): ISO from ClinVar PMID:25741868
- Cftr (CF transmembrane conductance regulator): ISO PMID:17981921
- Crp (C-reactive protein): ISO from CTD PMID:11893366
- Cyp1a1 (cytochrome P450, family 1, subfamily a, polypeptide 1): treatment, IEP PMID:23644946
- Dgat1 (diacylglycerol O-acyltransferase 1): treatment, ISO PMID:18183944
- Dgat2 (diacylglycerol O-acyltransferase 2): treatment, IEP PMID:26394137
- F7 (coagulation factor VII): ISO PMID:19329212
- Fabp2 (fatty acid binding protein 2): ISO PMID:10999802; ISO PMID:16919542
- Fasn (fatty acid synthase): treatment, IEP PMID:26394137
- G6pc1 (glucose-6-phosphatase catalytic subunit 1): ISO from ClinVar PMID:10094563
- G6pd (glucose-6-phosphate dehydrogenase): treatment, IEP PMID:22947172
- Gckr (glucokinase regulator): ISO from CTD PMID:20657596 | susceptibility, ISO PMID:27599772
- Gfpt1 (glutamine fructose-6-phosphate transaminase 1): ISO PMID:11118009
- Gk (glycerol kinase): ISO from ClinVar PMID:25741868
- Gpam (glycerol-3-phosphate acyltransferase, mitochondrial): treatment, IEP PMID:26394137
- Gpihbp1 (glycosylphosphatidylinositol anchored high density lipoprotein binding protein 1): ISO from ClinVar PMID:19304573
- Gpr55 (G protein-coupled receptor 55): ISO from CTD PMID:30148676
- Gpx3 (glutathione peroxidase 3): ISO PMID:31396447
- Hmgcs2 (3-hydroxy-3-methylglutaryl-CoA synthase 2): ISO from ClinVar PMID:25741868
- Hnf4a (hepatocyte nuclear factor 4, alpha): ISO PMID:16804065
- Iars2 (isoleucyl-tRNA synthetase 2, mitochondrial): ISO from ClinVar PMID:25741868
- Il6st (interleukin 6 cytokine family signal transducer): IDA PMID:8843746
- Ins2 (insulin 2): ISO from CTD PMID:12754275
- Insig1 (insulin induced gene 1): severity, ISO PMID:15096598
- Insig2 (insulin induced gene 2): severity, ISO PMID:15096598
- Lamc1 (laminin subunit gamma 1): susceptibility, ISO PMID:27599772
- Lcat (lecithin cholesterol acyltransferase): ISO PMID:14668345
- Ldlr (low density lipoprotein receptor): IMP PMID:27378433; IMP PMID:28469073; ISO from ClinVar PMID:25741868
- Ldlr<em1>: IMP PMID:27378433
- Ldlr<em1Sage>: IMP PMID:28469073
- Lep (leptin): IMP PMID:22948215
- Lep<em1Sage>: IMP PMID:22948215
- Lipc (lipase C, hepatic type): ISO PMID:187516
- Lipe (lipase E, hormone sensitive type): IDA PMID:11016888
- Lipi (lipase I): susceptibility, ISO PMID:12719377
- Lmf1 (lipase maturation factor 1): ISO from CTD PMID:17994020; ISO from ClinVar PMID:25741868
- Lpl (lipoprotein lipase): IDA PMID:11016888; ISO PMID:16431216; ISO from CTD PMID:20657596; 1 more | susceptibility, ISO PMID:17848837
- Lrp1b (LDL receptor related protein 1B): treatment, HDA PMID:30905023
- Lta (lymphotoxin alpha): susceptibility, ISO PMID:7783649
- Met (MET proto-oncogene, receptor tyrosine kinase): ISO from CTD PMID:32045588
- Mlxipl (MLX interacting protein-like): susceptibility, ISO PMID:27599772 | treatment, IEP PMID:26394137
- Mlycd (malonyl-CoA decarboxylase): treatment, IEP PMID:26394137
- Mrtfb (myocardin related transcription factor B): ISO from ClinVar PMID:37013900
- Mtor (mechanistic target of rapamycin kinase): IMP PMID:20566415
- Nbas (NBAS subunit of NRZ tethering complex): ISO from ClinVar PMID:25741868
- Ndufb6 (NADH:ubiquinone oxidoreductase subunit B6): IEP PMID:20729114
- Nf1 (neurofibromin 1): ISO from ClinVar PMID:17576681
- Nos3 (nitric oxide synthase 3): IEP PMID:17824809
- Nr4a1 (nuclear receptor subfamily 4, group A, member 1): IMP PMID:24722447
- Nr4a1m1Mcwi: IMP PMID:24722447
- Ntm (neurotrimin): ISO PMID:25819087
- Pde5a (phosphodiesterase 5A): IMP PMID:18787522
- Pklr (pyruvate kinase L/R): treatment, IEP PMID:26394137
- Plin1 (perilipin 1): ISO from ClinVar PMID:25741868
- Plin2 (perilipin 2): ISO PMID:17484887
- Pltp (phospholipid transfer protein): ISO from CTD PMID:12754275
- Pon1 (paraoxonase 1): treatment, IEP PMID:23644946
- Ppara (peroxisome proliferator activated receptor alpha): ISO from CTD PMID:15309680
- Pparg (peroxisome proliferator-activated receptor gamma): ISO from ClinVar PMID:21479595
- Ppargc1a (PPARG coactivator 1 alpha): treatment, IEP PMID:26394137
- Ppargc1b (PPARG coactivator 1 beta): treatment, IEP PMID:26394137
- Prmt7 (protein arginine methyltransferase 7): ISO from ClinVar
- Rbp4 (retinol binding protein 4): ISO PMID:29747616
- Rps12 (ribosomal protein S12): IEP PMID:25294893
- Ryr1 (ryanodine receptor 1): ISO from ClinVar PMID:28492532
- Scd (stearoyl-CoA desaturase): treatment, IEP PMID:26394137
- Serpinf2 (serpin family F member 2): ISO PMID:9207984
- Socs1 (suppressor of cytokine signaling 1): ISO PMID:15240880
- Socs3 (suppressor of cytokine signaling 3): ISO PMID:15240880
- Sod2 (superoxide dismutase 2): ISO PMID:31396447
- Sod3 (superoxide dismutase 3): ISO PMID:31396447
- Srebf1 (sterol regulatory element binding transcription factor 1): treatment, IEP PMID:26394137
- Tlr2 (toll-like receptor 2): ISO PMID:26497845
- Tlr4 (toll-like receptor 4): ISO PMID:26497845
- Trib1 (tribbles pseudokinase 1): susceptibility, ISO PMID:27599772
- Trpm1 (transient receptor potential cation channel, subfamily M, member 1): ISO PMID:21439949
- Txnip (thioredoxin interacting protein): susceptibility, ISO PMID:17381501
- Unc13d (unc-13 homolog D): ISO from ClinVar PMID:14622600
- Vldlr (very low density lipoprotein receptor): IEP PMID:9507207
- Xbp1 (X-box binding protein 1): treatment, IEP PMID:26394137

Shown not to apply (2):
- Apoa1 : no association, ISO PMID:7910586
- Lta : no association, ISO PMID:9245742

Further genes annotated to more specific terms (2):
- Creb3l3 (cAMP responsive element binding protein 3-like 3)
- Gpd1 (glycerol-3-phosphate dehydrogenase 1)
